Organism: Homo sapiens
Source: miEAA, miRBase Seed family mature

microRNAs (1):
- hsa-miR-12124

microRNA set: AGGAAAU
